microRNA set: GO2001256 regulation of store operated calcium entry
Species: Mus musculus
Database: miEAA, miRWalk GO mature

microRNAs (3):
mmu-let-7b-5p, mmu-miR-136-5p, mmu-miR-26a-5p
